# reciprocal dna recombination

Organism: Homo sapiens
Source: Harmonizome dataset GO Biological Process Annotations 2015
Set type: biological process

A DNA recombination process that results in the equal exchange of genetic material between the recombining DNA molecules. (Gene Ontology, GO_0035825)

Genes (26):
- ATM (ATM serine/threonine kinase)
- CCNB1IP1 (cyclin B1 interacting protein 1)
- CHTF18 (chromosome transmission fidelity factor 18)
- DMC1 (DNA meiotic recombinase 1)
- KLHDC3 (kelch domain containing 3)
- MLH3 (mutL homolog 3)
- MRE11 (MRE11 double strand break repair nuclease)
- MSH3 (mutS homolog 3)
- MSH4 (mutS homolog 4)
- MSH5 (mutS homolog 5)
- MSH6 (mutS homolog 6)
- RAD21 (RAD21 cohesin complex component)
- RAD50 (RAD50 double strand break repair protein)
- RAD51 (RAD51 recombinase)
- RAD51B (RAD51 paralog B)
- RAD51C (RAD51 paralog C)
- RAD51D (RAD51 paralog D)
- RAD54B (RAD54 homolog B)
- REC8 (REC8 meiotic cohesin complex component)
- RNF212 (ring finger protein 212)
- SPO11 (SPO11 initiator of meiotic double strand breaks)
- STRA8 (stimulated by retinoic acid 8)
- SYCE3 (synaptonemal complex central element protein 3)
- SYCP1 (synaptonemal complex protein 1)
- TEX11 (testis expressed 11)
- TRIP13 (thyroid hormone receptor interactor 13)

Link: http://amigo.geneontology.org/amigo/term/GO:0035825
